NATD1 (Homo sapiens): relations recorded in curated interaction databases

NATD1 interacts with ADAMTSL4 (IntAct/BioGRID) [PMID 21516116, 25416956, 32296183]; ARMC8 (BioGRID) [PMID 33961781]; GID8 (BioGRID) [PMID 33961781]; IKZF3 (IntAct/BioGRID) [PMID 21516116, 25416956]; INCA1 (IntAct/BioGRID) [PMID 32296183]; NIF3L1 (IntAct/BioGRID) [PMID 25416956, 32296183]; PCNA (IntAct) [PMID 26030842]; PICK1 (IntAct/BioGRID) [PMID 32296183]; PJA1 (BioGRID) [PMID 21461837]; PLEKHG4 (IntAct/BioGRID) [PMID 32296183]; TRAF2 (IntAct/BioGRID) [PMID 25416956]; ZNF426 (IntAct/BioGRID) [PMID 32296183].